Organism: Drosophila melanogaster
Source: Alliance of Genome Resources curated wild-type expression

Genes expressed here (5):
- dac (dachshund): (adult stage, immunohistochemistry) PMID:23454478
- gcm (glial cells missing): (third instar larval stage, in situ reporter) PMID:15673571; (third instar larval stage, in situ reporter) PMID:16242405
- NetA (Netrin-A): (pupal stage P7, in situ reporter) PMID:22794263; (adult stage, in situ reporter) PMID:22794263
- NetB (Netrin-B): (adult stage, immunohistochemistry) PMID:22794263; (adult stage, in situ reporter) PMID:22794263; 2 more
- ort (ora transientless): (adult stage, RNA in situ) PMID:12390512; (adult stage, in situ reporter) PMID:18957224; 1 more

Structure: lamina monopolar neuron L3
Lamina monopolar neuron with short spines that project to one side of the main projection as it extends through the lamina (Fischbach and Dittrich, 1989; Kind et al., 2021). It terminates with an arborization in medulla layer M3 (Fischbach and Dittrich, 1989; Kind et al., 2021). In the lamina it is postsynaptic to the outer photoreceptors (R1-R6) (Rivera-Alba et al., 2011). It also receives input from the inner photoreceptors, partly in the first optic chiasm and partly in the medulla (Kind et al., 2021). It forms presynaptic terminals in medulla layer M3 (Takemura et al., 2008), with strong outputs to Mi9 and Tm20 (Takemura et al., 2013). It is a GABAergic neuron (Raghu et al., 2013). There is usually one of these cells per optic column (Nern et al., 2025).
Identifier: FBbt:00003721
Synonyms: L3; monopolar laminar cell L3
Parent terms: is a lamina monopolar neuron; is a adult GABAergic neuron
